# GO0046907 intracellular transport

Organism: Homo sapiens
Source: miEAA, miRWalk GO mature

microRNAs (37):
hsa-miR-146a-5p hsa-miR-191-5p hsa-miR-19a-3p hsa-miR-615-3p hsa-miR-148a-3p hsa-miR-124-3p hsa-miR-155-5p hsa-miR-24-3p hsa-miR-93-3p hsa-miR-181a-5p hsa-miR-16-5p hsa-miR-451a hsa-let-7b-5p hsa-miR-375-3p hsa-miR-196a-5p hsa-miR-3691-5p hsa-miR-877-3p hsa-miR-92a-3p hsa-miR-21-5p hsa-let-7f-5p hsa-miR-193b-3p hsa-miR-30a-5p hsa-miR-26b-5p hsa-miR-1-3p hsa-miR-324-3p
hsa-miR-17-5p hsa-miR-320b hsa-miR-192-5p hsa-miR-331-3p hsa-miR-340-5p hsa-miR-151a-5p hsa-miR-103a-3p hsa-miR-142-3p hsa-miR-320a-3p hsa-miR-455-3p hsa-miR-18a-3p hsa-let-7a-5p
